negative regulation of protein K48-linked ubiquitination
Rattus norvegicus, Gene Ontology annotations

Any process that stops, prevents or reduces the frequency, rate or extent of K48-linked ubiquitination, a protein ubiquitination process in which a polymer of ubiquitin, formed by linkages between lysine residues at position 48 of the ubiquitin monomers, is added to a protein. K48-linked ubiquitination targets the substrate protein for degradation.

Identifier: GO:0061944
Parent terms: is a regulation of protein K48-linked ubiquitination; is a negative regulation of protein polyubiquitination
Regulates: negatively regulates protein K48-linked ubiquitination
Aspect: biological process
Evidence codes: ISO sequence orthology; ISS sequence or structural similarity

Genes annotated directly (3):
- Ppial4d (peptidylprolyl isomerase A (cyclophilin A)-like 4D): involved in, ISS; ISO
- Ppia (peptidylprolyl isomerase A): involved in, ISS; ISO
- Trim44 (tripartite motif-containing 44): involved in, ISO
